GO term: cellular response to chemical stress
Species: Homo sapiens
Database: Gene Ontology annotations
Description: Any process that results in a change in state or activity of a cell (in terms of movement, secretion, enzyme production, gene expression, etc.) as a result of a chemical stimulus indicating the organism is under stress.
Identifier: GO:0062197
Parent terms: is a cellular response to stress; is a cellular response to chemical stimulus
Child terms with annotated genes: cellular response to oxidative stress (212); cellular response to hyperoxia (4); cellular response to hydrostatic pressure (3); cellular response to osmotic stress (47); cellular response to nitrosative stress (4); response to manganese-induced endoplasmic reticulum stress (3)
Aspect: biological process
Evidence codes: IEA electronic annotation; TAS traceable author statement

Genes annotated directly (4):
- GDF15 (growth differentiation factor 15): involved in, IEA
- PRKCI (protein kinase C iota): involved in, TAS
- RBX1 (ring-box 1): involved in, TAS
- TRIM21 (tripartite motif containing 21): involved in, TAS

Further genes annotated to more specific terms (264):
ABCC1, ABL1, ABL2, ADPRS, AGAP3, AIF1, AIFM1, AKR1B1, ALB, ALDH3B1, AMBP, ANKZF1, APOA4, AQP1, AQP5, ARHGEF2, ARNT, ATF2, ATF4, ATG5, ATG7, ATM, ATP13A2, ATP1A1, ATP7A,
BECN1, BMAL1, BNIP3, BRF2, BTK, CAB39, CAMKK2, CAPN3, CASP1, CASP3, CAT, CAV1, CBX8, CCS, CD36, CDK1, CFL1, CHCHD2, CIAPIN1, CLCN2, CRYGD, CUL1, CUL3, CYGB, CYP1B1,
DAPK1, DDIT3, DDX3X, DHRS2, ECT2, EDN1, EDNRA, EIF2AK3, EIF2S1, ENDOG, EPO, ERCC6L2, ERMP1, ERN1, ERRFI1, ETV5, FABP1, FANCC, FAS, FBP1, FBXO31, FER, FOS, FOXO1, FOXO3,
FXN, FXYD2, FYN, G6PD, GAS5, GPR37, GPR37L1, GPX1, GPX2, GPX3, GPX4, GPX5, GPX6, GPX7, GPX8, GSR, HDAC6, HIF1A, HM13, HSP90AA1, HSPA1A, HSPA1B, HTRA2, IL18BP, IL18RAP,
IL6, KAT2B, KEAP1, KLF2, KLF4, LCN2, LONP1, LRRC8C, LRRC8D, LRRC8E, LRRK2, MAP1LC3A, MAP2K4, MAP3K5, MAPK13, MAPK7, MAPK8, MAPK9, MAPT, MB, MDM2, MGAT3, MGST1, MIR103A1, MIR107,
MIR135A1, MIR34A, MIRLET7B, MLST8, MMP3, MSRA, MT3, MTOR, MYB, MYLK, NDOR1, NET1, NFAT5, NFE2L1, NFE2L2, NINJ1, NLK, NLRP3, NOS3, NPPA, NQO1, NUDT2, OGG1, OSER1, OXSR1,
PAM, PARK7, PARP1, PCNA, PDCD10, PDGFD, PDGFRA, PDK2, PENK, PEX10, PEX12, PEX13, PEX14, PEX2, PEX5, PIK3CA, PINK1, PJVK, PKD2, PLA2R1, PLEC, PLEKHA1, PML, PNPT1, PPARGC1A,
PPEF2, PPIA, PPIF, PPP5C, PRDX1, PRDX2, PRDX3, PRDX5, PRKAA1, PRKAA2, PRKCD, PRKD1, PRKN, PRR5L, PTGS2, PTPRK, PXN, PYCARD, PYCR1, PYCR2, PYROXD1, RAD52, RBM11, RCSD1, RELA,
RELB, RHOB, RIPK1, RIPK3, ROMO1, RPS3, RPTOR, SCN2A, SCN7A, SELENOS, SERPINB6, SESN2, SETX, SIN3A, SIRPA, SIRT1, SIRT2, SLC11A2, SLC12A6, SLC25A24, SLC2A1, SLC4A11, SLC8A1, SNCA, SOD1,
SOD2, SOD3, SRC, SRXN1, STAU1, STAU2, STK24, STK25, STK26, STK39, STOX1, STX2, STX4, SUMO4, TBC1D24, TET1, TMEM161A, TNFAIP3, TOP2B, TP53, TPM1, TRPA1, TRPM2, TRPV3, TRPV4,
TSPO, TXN, UCP1, VKORC1L1, VRK2, WNK1, WNK3, WNT16, XBP1, XRCC6, YBX3, ZC3H12A, ZFP36L1, ZNF580
